neurofibromatosis
Danio rerio, Alliance of Genome Resources disease annotations

A group of disorders characterized by an autosomal dominant pattern of inheritance with high rates of spontaneous mutation and multiple neurofibromas or neurilemmomas. NEUROFIBROMATOSIS 1 (generalized neurofibromatosis) accounts for approximately 95% of cases, although multiple additional subtypes (e.g., NEUROFIBROMATOSIS 2, neurofibromatosis 3, etc.) have been described. (From Neurochirurgie 1998 Nov;44(4):267-72)

Identifier: DOID:8712
Synonyms: Multiple Neurofibroma; multiple neurofibromas; neurofibromatoses; neurofibromatosis syndrome; neurofibromatosis syndromes
Parent terms: is a autosomal dominant disease; is a RASopathy; is a Nervous System Heredodegenerative Disorders; is a Neurocutaneous Syndromes; is a Hereditary Neoplastic Syndromes; is a neurofibroma
Child terms with annotated genes: neurofibromatosis 1 (6); neurofibromatosis-Noonan syndrome (2); schwannomatosis (8)
Evidence codes: IEA electronic annotation

Associated genes (5):
- nf1a (neurofibromin 1a): implicated via orthology, IEA based on IRA1 (Sce), IRA2 (Sce), Nf1 (Dme)
- nf1b (neurofibromin 1b): implicated via orthology, IEA based on Nf1 (Dme)
- nme2b.2 (NME/NM23 nucleoside diphosphate kinase 2b, tandem duplicate 2): implicated via orthology, IEA based on awd (Dme)
- nme2a (NME/NM23 nucleoside diphosphate kinase 2a): implicated via orthology, IEA based on awd (Dme)
- nme2b.1 (NME/NM23 nucleoside diphosphate kinase 2b, tandem duplicate 1): implicated via orthology, IEA based on awd (Dme)

Further genes annotated to more specific terms (10):
bglap, bglapl, coq6, lztr1, nf2a, nf2b, smarcb1a, smarcb1b, vegfaa, vegfab
